microtubule cytoskeleton organization involved in establishment of planar polarity
Drosophila melanogaster, Gene Ontology annotations

A process that is carried out at the cellular level which results in the assembly, arrangement of constituent parts, or disassembly of cytoskeletal structures comprising microtubules and their associated proteins and contributes to the establishment of planar polarity.

Identifier: GO:0090176
Synonyms: microtubule cytoskeleton organisation involved in establishment of planar polarity
Parent terms: is a microtubule cytoskeleton organization; part of establishment of planar polarity
Aspect: biological process
Evidence codes: IMP mutant phenotype

Genes annotated directly (3):
- ds (dachsous): involved in, IMP PMID:20817616
- ft (fat): involved in, IMP PMID:20817616
- par-1 (par-1): involved in, IMP PMID:20817616
